Organism: Danio rerio
Source: Alliance of Genome Resources disease annotations
Evidence codes: IEA electronic annotation

Associated genes (1):
- cacna1g (calcium voltage-gated channel subunit alpha1 G): implicated via orthology, IEA based on CACNA1G (Hsa), Cacna1g (Mmu)

Disease: cerebellar ataxia type 42
An autosomal dominant cerebellar ataxia characterized by gait instability, dysarthria, nystagmus, and saccadic pursuits with variable age of onset and severity and slow progression that has material basis in heterozygous mutation of the CACNA1G gene on chromosome 17q21.
Identifier: DOID:0111742
Synonyms: CACNA1G-RELATED DISORDERS; SCA42; spinocerebellar ataxia 42; SPINOCEREBELLAR ATAXIA TYPE 42
Parent terms: is a autosomal dominant cerebellar ataxia
